Organism: Arabidopsis thaliana
Source: Gene Ontology annotations
Aspect: molecular function
Evidence codes: IBA biological aspect of ancestor

Genes annotated directly (1):
- AT4G17910 (transferases, transferring acyl groups): enables, IBA

GO term: glucosaminyl-phosphatidylinositol O-acyltransferase activity
Catalysis of the reaction: 6-(alpha-D-glucosaminyl)-1-(1,2-diacyl-sn-glycero-3-phospho)-1D-myo-inositol + fatty acyl-CoA = 2-acyl-6-(alpha-D-glucosaminyl)-1-(1,2-diacyl-sn-glycero-3-phospho)-1D-myo-inositol + CoA.
Identifier: GO:0032216
Synonyms: glucosaminyl-phosphotidylinositol O-acyltransferase activity
Parent terms: is a acyltransferase activity, transferring groups other than amino-acyl groups
